Disease: Neu-Laxova syndrome 1
Species: Xenopus laevis
Database: Alliance of Genome Resources disease annotations
Description: A serine deficiency that is characterized by multiple fatal malformations including ichthyosis, microcephaly, central nervous system abnormalities, limb deformities, intrauterine growth restriction, proptosis, anasarca, and micrognathia, and has material basis in autosomal recessive inheritance of mutation in the PHGDH gene on chromosome 1p12, causing issues producing the amino acid serine.
Identifier: DOID:0080076
Parent terms: is a serine deficiency; is a microcephaly; is a ichthyosis; is a Fetal Growth Retardation; is a Congenital Limb Deformities; is a Multiple Abnormalities
Evidence codes: IEA electronic annotation

Associated genes (2):
- phgdh.L (phosphoglycerate dehydrogenase L homeolog): implicated via orthology, IEA based on PHGDH (Hsa)
- phgdh.S (phosphoglycerate dehydrogenase S homeolog): implicated via orthology, IEA based on PHGDH (Hsa)
